Compounds and their targets, Probes & Drugs
Organism: Homo sapiens

A-357300: METAP1 (biochemical pActivity 4.25); METAP2 (inhibitor; biochemical pActivity 6.96)
PD218707: METAP1 (biochemical pActivity 4.31); MAP (biochemical pActivity 5.91)
PD007398: METAP1 (biochemical pActivity 4.85); METAP2 (biochemical pActivity 6.77)
PD218506: METAP1 (biochemical pActivity 5.0)
PD181254: METAP1 (biochemical pActivity 5.41); METAP2 (biochemical pActivity 8.02)
PD218494: METAP1 (biochemical pActivity 5.82)
OJT008: METAP1 (biochemical pActivity 5.82); METAP2 (cellular pActivity 4.89)
RDR03871: METAP1 (biochemical pActivity 6.0)
PD004906: METAP1 (biochemical pActivity 6.15); METAP2 (biochemical pActivity 5.16; cellular pActivity 5.05)
PD129207: METAP1 (biochemical pActivity 6.16); METAP2 (biochemical pActivity 6.4)
PD061572: METAP1 (biochemical pActivity 6.41)
PD136814: METAP1 (covalent; biochemical pActivity 4.27); MAP (biochemical pActivity 5.7)
PD136822: METAP1 (covalent; biochemical pActivity 4.37); MAP (biochemical pActivity 4.5)
PD136826: METAP1 (covalent; biochemical pActivity 4.57); MAP (biochemical pActivity 4.6)
PD136812: METAP1 (covalent; biochemical pActivity 4.78); MAP (biochemical pActivity 6.08)
PD136816: METAP1 (covalent; biochemical pActivity 5.46); MAP (biochemical pActivity 5.11)
PMID23634668C14: METAP1 (inhibitor; biochemical pActivity 7.03)
PD241643: METAP2 (biochemical pActivity 4.96)
PD182517: METAP2 (biochemical pActivity 5.0)
PD217115: METAP2 (biochemical pActivity 5.12)
PD225096: METAP2 (biochemical pActivity 5.12); FBA1 (covalent; biochemical pActivity 7.65)
PD217035: METAP2 (biochemical pActivity 5.42)
PD217064: METAP2 (biochemical pActivity 5.58)
PD180070: METAP2 (biochemical pActivity 5.96)
PD181127: METAP2 (biochemical pActivity 6.46)
PD242927: METAP2 (biochemical pActivity 6.52); IDO1 (cellular pActivity 5.89)
PD217621: METAP2 (biochemical pActivity 6.55); IDO1 (cellular pActivity 5.4)
PD083324: METAP2 (biochemical pActivity 6.57); METAP1 (biochemical pActivity 4.33)
PD084186: METAP2 (biochemical pActivity 6.59); NOTUM (cellular pActivity 5.38)
MetAP-2-IN-6: METAP2 (biochemical pActivity 6.74)
PD242719: METAP2 (biochemical pActivity 6.82); IDO1 (cellular pActivity 4.7)
PD005500: METAP2 (biochemical pActivity 6.96)
PD182564: METAP2 (biochemical pActivity 7.05)
PD242778: METAP2 (biochemical pActivity 7.75); IDO1 (biochemical pActivity 4.66; cellular pActivity 5.16)
PD179929: METAP2 (biochemical pActivity 7.82)
PD182673: METAP2 (biochemical pActivity 7.91); METAP1 (biochemical pActivity 5.15)
PD005347: METAP2 (biochemical pActivity 8.0; cellular pActivity 5.02)
PD129209: METAP2 (biochemical pActivity 8.4); IDO1 (biochemical pActivity 5.7; cellular pActivity 6.03)
FUMAGILLIN: METAP2 (biochemical pActivity 8.96)
PD135763: METAP2 (covalent; biochemical pActivity 4.88)
